GO term: fatty-acyl-CoA binding
Species: Candidozyma auris
Database: Gene Ontology annotations
Description: Binding to a fatty-acyl-CoA, any derivative of coenzyme A in which the sulfhydryl group is in thiolester linkage with a fatty acyl group.
Identifier: GO:0000062
Synonyms: fatty-acyl-coenzyme A binding
Parent terms: is a acyl-CoA binding; is a fatty acid derivative binding
Aspect: molecular function
Evidence codes: IEA electronic annotation

Genes annotated directly: enables, IEA (4):
B9J08_003285, B9J08_005337, CJI97_003360, CJI97_005420
